# Sumo1 (small ubiquitin-like modifier 1)

Organism: Mus musculus
Source: TransmiR v3, ChIP-seq

Level 1: binding at a predicted promoter (151):
mmu-mir-6944, mmu-mir-6943, mmu-mir-1199, mmu-mir-297a-1, mmu-mir-6409, mmu-mir-153, mmu-mir-5100, mmu-mir-692-3, mmu-mir-8111, mmu-mir-5098, mmu-mir-6236, mmu-mir-7088, mmu-mir-6376, mmu-mir-759, mmu-mir-139, mmu-mir-12206, mmu-mir-3093, mmu-mir-6539, mmu-mir-7655, mmu-mir-6922, mmu-mir-1271, mmu-mir-5103, mmu-mir-7218, mmu-mir-466f-4, mmu-mir-1970b,
mmu-mir-5627, mmu-mir-7035, mmu-mir-9718, mmu-mir-12180, mmu-mir-6546, mmu-mir-483, mmu-mir-6930, mmu-mir-688, mmu-mir-21a, mmu-mir-187, mmu-mir-8099-1, mmu-mir-1945, mmu-mir-1928, mmu-mir-12197, mmu-mir-26b, mmu-mir-8120, mmu-mir-7046, mmu-mir-27b, mmu-mir-1902, mmu-mir-7229, mmu-mir-5615-1, mmu-mir-7215, mmu-mir-203b, mmu-mir-124-2, mmu-mir-5620,
mmu-mir-5129, mmu-mir-7025, mmu-mir-7001, mmu-mir-8117, mmu-mir-760, mmu-mir-8109, mmu-mir-24-1, mmu-mir-6956, mmu-mir-5135, mmu-mir-675, mmu-mir-12185, mmu-mir-6537, mmu-mir-8114, mmu-mir-1231, mmu-mir-742, mmu-mir-3102, mmu-mir-7055, mmu-mir-101c, mmu-mir-12187, mmu-mir-9b-1, mmu-mir-3086, mmu-mir-9b-3, mmu-mir-7658, mmu-mir-3083b, mmu-mir-138-2,
mmu-mir-682, mmu-mir-1946b, mmu-mir-3073b, mmu-mir-6516, mmu-mir-1893, mmu-mir-718, mmu-mir-7237, mmu-mir-12194, mmu-mir-146b, mmu-mir-762, mmu-mir-9-1, mmu-mir-8090, mmu-mir-7671, mmu-mir-3079, mmu-mir-672, mmu-mir-339, mmu-mir-6337, mmu-mir-3473c, mmu-mir-7062, mmu-mir-12191, mmu-mir-421, mmu-mir-9768, mmu-mir-6345, mmu-mir-8105, mmu-mir-6941,
mmu-mir-3057, mmu-mir-3065, mmu-mir-5119, mmu-mir-12193, mmu-mir-3092, mmu-mir-3471-1, mmu-mir-568, mmu-mir-3059, mmu-mir-3062, mmu-mir-6921, mmu-mir-7217, mmu-mir-3099, mmu-mir-1933, mmu-mir-6896, mmu-mir-196b, mmu-mir-6364, mmu-mir-375, mmu-mir-7673, mmu-let-7j, mmu-mir-23b, mmu-mir-342, mmu-mir-7653, mmu-mir-5136, mmu-mir-5112, mmu-mir-883a,
mmu-mir-497b, mmu-mir-12188, mmu-mir-92b, mmu-mir-12196, mmu-mir-125b-1, mmu-mir-7047, mmu-mir-466j, mmu-mir-219c, mmu-mir-5615-2, mmu-mir-6902, mmu-mir-374b, mmu-mir-330, mmu-mir-9-3, mmu-mir-486a, mmu-mir-12202, mmu-mir-695, mmu-mir-6935, mmu-mir-6369, mmu-mir-7022, mmu-mir-6927, mmu-mir-7012, mmu-mir-6993, mmu-mir-7004, mmu-mir-6403, mmu-mir-5104b,
mmu-mir-6352

Level 2: binding at a promoter supported by high-throughput data (314):
mmu-mir-5618, mmu-mir-3064, mmu-mir-677, mmu-mir-877, mmu-mir-5624, mmu-mir-704, mmu-mir-7664, mmu-mir-15b, mmu-mir-7075, mmu-mir-6418, mmu-mir-1929, mmu-mir-7073, mmu-mir-7029, mmu-mir-706, mmu-let-7e, mmu-mir-326, mmu-mir-6897, mmu-mir-546, mmu-mir-6977, mmu-mir-149, mmu-mir-717, mmu-let-7i, mmu-mir-343, mmu-mir-6402, mmu-mir-1983,
mmu-mir-3473e, mmu-mir-6987, mmu-mir-1981, mmu-mir-25, mmu-mir-1982, mmu-mir-331, mmu-mir-125a, mmu-mir-7243, mmu-mir-7665, mmu-mir-6951, mmu-mir-6948, mmu-mir-29b-2, mmu-mir-8094, mmu-mir-7115, mmu-mir-30c-1, mmu-mir-7053, mmu-mir-7015, mmu-mir-7068, mmu-mir-6947, mmu-mir-721, mmu-mir-1896, mmu-mir-7648, mmu-mir-6945, mmu-mir-5132, mmu-mir-101b,
mmu-mir-10b, mmu-mir-694, mmu-mir-6999, mmu-mir-1962, mmu-mir-7651, mmu-mir-6971, mmu-mir-7060, mmu-mir-3960, mmu-mir-7092, mmu-mir-3473d, mmu-mir-320, mmu-mir-6952, mmu-mir-3473f, mmu-mir-692-1, mmu-mir-147, mmu-mir-5710, mmu-mir-6975, mmu-mir-8102, mmu-mir-6938, mmu-mir-6907, mmu-mir-7019, mmu-mir-16-1, mmu-mir-1843b, mmu-mir-186, mmu-mir-574,
mmu-mir-5619, mmu-mir-16-2, mmu-mir-7061, mmu-mir-6967-2, mmu-mir-6904, mmu-mir-702, mmu-mir-6931, mmu-mir-6961, mmu-mir-100, mmu-mir-7027, mmu-mir-340, mmu-mir-7041, mmu-mir-6910, mmu-mir-6541, mmu-mir-7034, mmu-mir-455, mmu-mir-148a, mmu-mir-6960, mmu-mir-872, mmu-mir-1943, mmu-mir-1291, mmu-mir-31, mmu-mir-7225, mmu-mir-5046, mmu-mir-7065,
mmu-mir-1938, mmu-mir-7016, mmu-mir-8101, mmu-mir-6391, mmu-mir-7052, mmu-mir-7087, mmu-mir-5623, mmu-mir-29c, mmu-mir-6976, mmu-mir-6963, mmu-mir-3572, mmu-mir-6992, mmu-mir-7231, mmu-mir-7669, mmu-mir-335, mmu-mir-19a, mmu-mir-6920, mmu-mir-1192, mmu-mir-7040, mmu-mir-1947, mmu-mir-6979, mmu-mir-6994, mmu-mir-3569, mmu-mir-128-1, mmu-let-7a-2,
mmu-mir-2861, mmu-mir-6899, mmu-mir-6384, mmu-mir-8106, mmu-mir-7089, mmu-mir-8097, mmu-mir-199a-1, mmu-mir-181d, mmu-mir-6958, mmu-mir-3112, mmu-mir-3101, mmu-mir-6912, mmu-mir-7675, mmu-mir-5128, mmu-mir-301a, mmu-mir-709, mmu-mir-18a, mmu-mir-28a, mmu-mir-8098, mmu-mir-3473g, mmu-mir-7090, mmu-mir-7024, mmu-mir-7071, mmu-mir-7042, mmu-let-7d,
mmu-let-7g, mmu-mir-1839, mmu-mir-8092, mmu-mir-8112, mmu-mir-17, mmu-mir-6984, mmu-mir-1958, mmu-mir-6898, mmu-mir-5101, mmu-mir-3077, mmu-mir-7059, mmu-mir-9769, mmu-mir-6985, mmu-mir-181c, mmu-mir-7051, mmu-mir-7069, mmu-mir-207, mmu-mir-761, mmu-mir-7652, mmu-mir-191, mmu-mir-7663, mmu-mir-7666, mmu-mir-6946, mmu-mir-103-2, mmu-mir-3069,
mmu-mir-6901, mmu-mir-1934, mmu-mir-5709, mmu-mir-19b-1, mmu-mir-3066, mmu-mir-1198, mmu-mir-3094, mmu-mir-3068, mmu-mir-20a, mmu-mir-6399, mmu-mir-1957a, mmu-mir-33, mmu-mir-1966, mmu-mir-1843a, mmu-mir-6964, mmu-mir-3474, mmu-mir-5621, mmu-mir-719, mmu-mir-7008, mmu-mir-744, mmu-mir-3084-1, mmu-mir-7002, mmu-mir-7227, mmu-mir-6900, mmu-mir-7033,
mmu-mir-7672, mmu-mir-7079, mmu-mir-423, mmu-mir-7020, mmu-mir-3084-2, mmu-mir-7646, mmu-mir-6933, mmu-mir-6905, mmu-mir-6538, mmu-mir-6925, mmu-mir-7657, mmu-mir-7a-1, mmu-mir-3091, mmu-mir-6913, mmu-mir-8093, mmu-let-7f-1, mmu-mir-6998, mmu-mir-26a-2, mmu-mir-5121, mmu-mir-193a, mmu-mir-1936, mmu-mir-7057, mmu-mir-3618, mmu-mir-7067, mmu-mir-1964,
mmu-mir-1948, mmu-mir-466q, mmu-mir-6966, mmu-mir-1930, mmu-mir-7081, mmu-mir-30e, mmu-mir-7036b, mmu-mir-6991, mmu-mir-491, mmu-mir-3103, mmu-mir-6937, mmu-mir-6986, mmu-mir-7063, mmu-mir-7650, mmu-mir-7080, mmu-mir-6973b, mmu-mir-1898, mmu-mir-7038, mmu-mir-3535, mmu-mir-103-1, mmu-mir-7118, mmu-mir-697, mmu-mir-32, mmu-mir-6359, mmu-mir-219b,
mmu-mir-1950, mmu-mir-1190, mmu-mir-6955, mmu-let-7a-1, mmu-mir-6374, mmu-mir-8104, mmu-mir-425, mmu-mir-7036a, mmu-mir-7674, mmu-mir-15a, mmu-mir-34b, mmu-mir-1247, mmu-mir-6988, mmu-mir-3098, mmu-mir-1967, mmu-mir-106b, mmu-mir-3076, mmu-mir-7074, mmu-mir-345, mmu-mir-203, mmu-mir-686, mmu-mir-7219, mmu-mir-5130, mmu-mir-7021, mmu-mir-598,
mmu-mir-99b, mmu-mir-3060, mmu-mir-1951, mmu-mir-6970, mmu-mir-1927, mmu-mir-152, mmu-mir-5122, mmu-mir-92a-1, mmu-mir-210, mmu-mir-6967-1, mmu-mir-30d, mmu-mir-6959, mmu-mir-5125, mmu-mir-7037, mmu-mir-3087, mmu-mir-7082, mmu-mir-3097, mmu-mir-6908, mmu-mir-3082, mmu-mir-1931, mmu-mir-5106, mmu-mir-707, mmu-mir-7084, mmu-mir-1306, mmu-mir-7026,
mmu-mir-1191a, mmu-mir-34c, mmu-mir-7028, mmu-mir-1960, mmu-mir-3075, mmu-mir-3971, mmu-mir-6371, mmu-mir-1894, mmu-mir-7013, mmu-mir-7070, mmu-mir-93, mmu-mir-6400, mmu-mir-6968, mmu-mir-6942
